Grade I Astrocytoma
Homo sapiens, DisGeNET, all sources

UMLS: C1704230
Class: Neoplastic Process

Score 0.3 or more (25):
- ACVR1 (activin A receptor type 1)
- AR (androgen receptor)
- BRAF (B-Raf proto-oncogene, serine/threonine kinase)
- ESR1 (estrogen receptor 1)
- ESR2 (estrogen receptor 2)
- FGFR1 (fibroblast growth factor receptor 1)
- HGF (hepatocyte growth factor)
- HIF1A (hypoxia inducible factor 1 subunit alpha)
- KRAS (KRas proto-oncogene, GTPase)
- MET (MET proto-oncogene, receptor tyrosine kinase)
- MMP3 (matrix metallopeptidase 3)
- MMP9 (matrix metallopeptidase 9)
- NF1 (neurofibromin 1)
- NOTCH1 (notch receptor 1)
- NOTCH2 (notch receptor 2)
- NTRK2 (neurotrophic receptor tyrosine kinase 2)
- PTPN11 (protein tyrosine phosphatase non-receptor type 11)
- NCOA3 (nuclear receptor coactivator 3)
- LATS1 (large tumor suppressor kinase 1)
- NDRG1 (N-myc downstream regulated 1)
- DLL3 (delta like canonical Notch ligand 3)
- HEY1 (hes related family bHLH transcription factor with YRPW motif 1)
- HEY2 (hes related family bHLH transcription factor with YRPW motif 2)
- LATS2 (large tumor suppressor kinase 2)
- KIAA1549 (KIAA1549)

Score 0.1 to 0.3 (1):
TP53

Score below 0.1, mostly text-mined (9):
- EGFR (epidermal growth factor receptor)
- IDH1 (isocitrate dehydrogenase (NADP(+)) 1)
- MT1X (metallothionein 1X)
- MT3 (metallothionein 3)
- TLE2 (TLE family member 2, transcriptional corepressor)
- SEMA3C (semaphorin 3C)
- GOLPH3 (golgi phosphoprotein 3)
- MCOLN2 (mucolipin TRP cation channel 2)
- RASSF10 (Ras association domain family member 10)
